ZNF280A human tf ARCHS4 coexpression
Homo sapiens, Enrichr library ARCHS4 TFs Coexp

Set type: genes whose expression correlates most with the named gene across public RNA-seq samples
Resource: http://amp.pharm.mssm.edu/archs4

Genes (299):
OVOL2 AL136097.1 ABCF1 ZNF679 CCNB1 DPRX CXorf49B CTB-25J19.1 GFOD1 MAGEA3 FOXR1 MEIKIN RRM2 ZNF716 PRAMEF14 SIAH1 RBMY1J GPATCH4 TP53TG3D FMR1NB MFAP1 VN2R19P AC004386.4 ARL4D SSX2
MTND2P28 CCNE1 TEX13D NGDN ABCF2 B3GNT7 TPRX1 OR51B5 RHOXF2B H1-7 SSX3 CCNA2 HHLA2 PRAMEF1 AC073333.1 ZNF296 CCNA1 PRAMEF27 NRBF2 NANOGNB DPPA3 ACTL8 HSF2BP FAM151A NAALADL2
EID3 PABPN1L SPMIP9 UQCC4 PRAMEF26 MFSD2A TSPYL6 SSX6P PRAMEF9 AMD1 RP11-432M8.17 PRPF38A ESS2 PQBP1 MED26 SSX1 MKRN4P SLC35E4 CDR2 FAM53C AC004813.1 GEMIN8P4 EIF5 CXorf49 TAS1R1
ATP5PBP7 RP11-409C19.2 RP11-154D6.2 ZNF830 TPTE PRAMEF4 UBE2G1 ATG5 DUXB PRAMEF5 ELOBP2 PRAMEF20 TGS1 METTL21A EOLA2 RP11-1217F2.22 ULK2 CENPA BP-2189O9.2 NOC2LP2 RP13-492C18.2 RP11-257K9.8 ZSCAN5B ZNF735 MLNR
AC109486.1 SSX2B PRAMEF6 TOPAZ1 TEX19 AKAP8 IL17B YPEL2 RBP7 PRAMEF11 CFAP58 LEUTX SLC6A5 TIMM8A TRIM51BP AC012512.1 AC009060.1 HNRNPCL3 KHDC1 LARP1B ZSCAN4 GATA6 AF111168.1 RP11-347H15.5 NFATC2IP
HNRNPCL1 MED6 NUBPL AC133551.1 AC005682.6 MSRA AC226119.4 RP3-454G6.2 DPPA5 SERTAD3 RNF11 SPATA2 ZIM3 PRAMEF18 TP53TG3F RP11-1137G4.4 YRDC FKBP6 EIF4A3 PRAMEF17 WDR45 BECN2 ATP1B3P1 AC026248.1 MAGEA6
CDIPT ORC6 GIP TPRX2 TOPORS CCNQ RP11-402P6.15 SNAI1P1 ZNF394 C2CD3 PRAMEF8 ZNF705D NOL9 TRIM75 ZNF728 DUSP18 VCX3A RP5-928E24.4 HNRNPCL2 ATG3 RFPL4B ARGFX RSPH10B LYPD4 ZNF723
AC017081.3 UTP3 DDI2 TMEM92 CLP1 GTF2F2 NUFIP1 RFPL4A PRAMEF12 ABCC6P1 ATG101 RP11-402P6.12 AC136612.1 KHDC3L MAPRE1 AC017081.1 TRIM53AP C12orf43 AL022067.1 GINS3 BIK DUXA ZNF668 NIP7 ZNF705G
PRAMEF22 ZNF736P9Y DPPA3P2 RP11-265D19.6 MAGEA2 PRAMEF25 ZAR1 AC008810.1 GDF9 FKBPL SNAPC2 KHDC1P1 RP11-341D18.2 SPDYC ZNF581 DMRTB1 SSX4B DPPA2 AL135745.1 DNAJC15 AURKC BRDT SSX4 RBMY1A1 TBPL1
OOSP2 ATG9B OR8G5 EIF3J RP11-544M22.13 MTCO1P42 BAK1 MAJIN PTGR3 LYAR CCDC178 TAF4B PRSS58 FAM162B RHOXF2 HDGFL1 C1DP2 ELOF1 GPATCH3 TAFA3 RFPL4AL1 LHB MAGEA12 ZP4 POLR1G
RNF125 TCF24 SNAI1 FBXO5 ZNF597 RPF1 RP11-20I20.1 AC009022.1 ALG1L15P CPEB1 FRAT2 UBE2C BTN1A1 ZNF479 ZNF534 PDCL3 RP11-554D14.4 MT-ND1 PKD1L3 USP7 TRIM60 AC078899.3 TOR1B RP11-24B13.2 HNRNPCL4
KHDC1L MAGEB3 KLF17 YY1 HYLS1 CUL2 BZW1P2 SERTAD1 DLEU7 TRIM43 SOX15 RNF113A MBD3L3 TRIM61 ZSCAN5C RHEBL1 ATG14 DDX39A PRAMEF19 RP11-561N12.2 PRAMEF15 SPMAP2 MBD3L2 NAA11
